Organism: Gallus gallus
Source: Gene Ontology annotations
Aspect: molecular function
Evidence codes: IBA biological aspect of ancestor; IEA electronic annotation

Genes annotated directly (1):
- OPRD1 (opioid receptor delta 1): enables, IEA; IBA

GO term: G protein-coupled enkephalin receptor activity
Combining with an enkephalin, and transmitting the signal across the membrane by activating an associated G-protein. A enkephalin is a pentapeptide (Tyr-Gly-Gly-Phe-Met or Tyr-Gly-Gly-Phe-Leu) involved in regulating nociception in the body.
Identifier: GO:0038046
Parent terms: is a G protein-coupled opioid receptor activity; is a G protein-coupled peptide receptor activity
